Organism: Homo sapiens
Source: miEAA, GO Annotations indirect mature

microRNAs (8):
hsa-miR-127-5p, hsa-miR-133b, hsa-miR-193b-3p, hsa-miR-20a-5p, hsa-miR-20b-5p, hsa-miR-224-3p, hsa-miR-375-3p, hsa-miR-98-5p

microRNA set: glycophagy (GO:0061723)
